Phenotype: resistance to chemicals: increased (cadmium dichloride)
Species: Saccharomyces cerevisiae S288C
Database: Saccharomyces Genome Database phenotype annotations
Parent terms: is a resistance to chemicals: increased

Genes whose perturbation gives this phenotype (6):
- CCT7 (chaperonin-containing T-complex subunit CCT7): reduction of function, classical genetics PMID:34047865
- EFT2 (elongation factor 2): reduction of function, systematic mutation set PMID:34663920
- MET17 (bifunctional cysteine synthase/O-acetylhomoserine aminocarboxypropyltransferase MET17): null, classical genetics, greater levels of resistance relative to wt; similar results when media is supplemented with 0.1% me PMID:31912517
- RPS14A (40S ribosomal protein uS11 RPS14A): reduction of function, systematic mutation set PMID:34663920
- SCS3 (fatty acyl-CoA diphosphatase): null, classical genetics PMID:22927826
- VMA2 (H(+)-transporting V1 sector ATPase subunit B): reduction of function, systematic mutation set PMID:34663920
